Set: TWIST1
Species: Homo sapiens
Database: Harmonizome dataset Pathway Commons Protein-Protein Interactions
Description: twist family bHLH transcription factor 1. Basic helix-loop-helix (bHLH) transcription factors have been implicated in cell lineage determination and differentiation. The protein encoded by this gene is a bHLH transcription factor and shares similarity with another bHLH transcription factor, Dermo1. The strongest expression of this mRNA is in placental tissue; in adults, mesodermally derived tissues express this mRNA preferentially. Mutations in this gene have been found in patients with Saethre-Chotzen syndrome. [provided by RefSeq, Jul 2008] (NCBI Entrez Gene Database, 7291)
Link: http://www.ncbi.nlm.nih.gov/gene/7291
Set type: interacting protein
Association: protein-protein associations from low-throughput or high-throughput protein-protein interaction data
Measurement: association by data aggregation

Genes (33):
MAPK1, TWIST2, TCF3, HDAC1, MTA2, WDR5, MAPK8, SOX2, GLI3, CHD4, EP300, PPP2CA, ETS2, DNMT3B, CSNK2A1, CHD3, TP53, RBBP7, MYOD1, MAPK14, ELSPBP1, BRAP, KMT5A, MAPK3, KAT2B,
HES6, RELA, HDAC3, HOXA5, RABGAP1, H4C6, AKT1, HDAC2
